GO term: ADP phosphatase activity
Species: Danio rerio
Database: Gene Ontology annotations
Description: Catalysis of the reaction: ADP + H2O = AMP + phosphate + H+.
Identifier: GO:0043262
Synonyms: adenosine-diphosphatase activity
Parent terms: is a nucleoside diphosphate phosphatase activity
Aspect: molecular function
Evidence codes: IEA electronic annotation; ISS sequence or structural similarity

Genes annotated directly (2):
- slc25a42 (solute carrier family 25 member 42): enables, ISS
- adprm (ADP-ribose/CDP-alcohol diphosphatase, manganese dependent): enables, IEA
